# GOBP_REGULATION_OF_GTPASE_ACTIVITY

Organism: Homo sapiens
Source: MSigDB 2026.2.Hs, GO biological process

regulation of GTPase activity

Members (116):
ARAP1, NGEF, BCAR3, RGS10, TSC1, RALGAPA2, RCC2, FGD4, SH3BP4, PLXNB1, ARHGAP11A, RIPOR2, SOD1, SYDE2, RGP1, FICD, SRGAP2, RIPOR1, ARHGEF5, SGSM3, RAP1GAP, RGS1, SYDE1, RAPGEF1, ASAP3,
RGS7, RALGAPB, RRP1B, PROM2, POPDC1, LRCH1, SH3BP1, NF1, TBC1D20, RABGAP1, RANGAP1, EZH2, ABR, GPSM1, RASGRP1, RAB11FIP2, S100A10, CCDC125, ADAP1, ARFGEF1, DOCK9, DOCK8, RASGRP2, RGS6, DOCK10,
RAPGEF6, GPR137B, SNX13, USP17L2, RACK1, SNX9, RHOG, RGS8, RALBP1, CORO1C, MTSS2, ODAM, ECT2, BCR, KLRK1, LRRK2, NET1, TBC1D15, ZC3H15, FGD2, TMED2, TBC1D2, NDEL1, ARHGAP42, SIPA1L1,
MMUT, KLRC4-KLRK1, RAPGEF3, ITGB1BP1, RAPGEF2, APC2, PLXNB3, USP6NL, PRTN3, ARHGAP44, DOCK11, EVI5L, RTN4R, TBC1D10B, DAB2IP, ITGB1, ARL2, RASA4, RIC1, SNX18, TBC1D30, RAP1A, SCRIB, NTRK2, THY1,
RALGAPA1, PLXNB2, SEMA4D, FGD5, TBC1D7, ARHGEF16, EVI5, ITGA6, EPHA4, RGS16, FGD1, ADCYAP1, NTRK1, FGD3, FGD6, ALS2

Exact source: GO:0043087
